Organism: Schizosaccharomyces pombe
Source: PomBase single-locus phenotype annotations

Genes whose perturbation gives this phenotype (3):
- cka1 (serine/threonine protein kinase Cka1): orb5-19 (unknown, Not assayed or wild type, microscopy) PMID:31131414
- rap1 (telomere-binding protein Rap1): rap1-S496A (amino_acid_mutation, Not assayed or wild type, microscopy) PMID:31131414; rap1-5D (amino_acid_mutation, Not assayed or wild type, microscopy) PMID:22959349; rap1-F503R (amino_acid_mutation, Not assayed or wild type, microscopy) PMID:30462301; 7 more
- bqt4 (integral nuclear inner membrane protein Bqt4): bqt4delta (deletion, microscopy) PMID:22959349; bqt4delta (deletion, microscopy) PMID:30503780; bqt4-F46A (amino_acid_mutation, Not assayed or wild type, microscopy) PMID:30462301; 5 more

Phenotype: increased telomere-nuclear envelope distance during mitotic G2 phase
A physical cellular phenotype observed in the vegetative growth phase of the life cycle in which the distance between one or more telomeres and the nuclear envelope is greater than normal during G2 phase of the mitotic cell cycle.
Identifier: FYPO:0004791
Synonyms: increased distance between telomeres and nuclear envelope during mitotic G2 phase; increased telomere-nuclear envelope distance during mitotic G2 phase during vegetative growth
Parent terms: is a abnormal telomere-nuclear envelope distance during vegetative growth
